ectopic germ cell programmed cell death (GO:0035234)
Mus musculus, miEAA, GO Annotations indirect mature

microRNAs (38):
mmu-miR-122-5p mmu-miR-144-3p mmu-miR-149-5p mmu-miR-15a-5p mmu-miR-181a-5p mmu-miR-193b-3p mmu-miR-208a-5p mmu-miR-221-3p mmu-miR-222-3p mmu-miR-23a-3p mmu-miR-24-3p mmu-miR-26a-5p mmu-miR-27a-3p mmu-miR-297b-3p mmu-miR-302c-3p mmu-miR-3095-5p mmu-miR-30e-5p mmu-miR-320-3p mmu-miR-324-3p mmu-miR-329-3p mmu-miR-34b-5p mmu-miR-362-3p mmu-miR-425-5p mmu-miR-466a-3p mmu-miR-466d-3p
mmu-miR-466e-3p mmu-miR-466f-3p mmu-miR-466i-3p mmu-miR-466m-3p mmu-miR-466n-3p mmu-miR-466o-3p mmu-miR-467a-5p mmu-miR-467f mmu-miR-467g mmu-miR-5101 mmu-miR-664-3p mmu-miR-669m-3p mmu-miR-9-5p
